microRNA set: JAML
Species: Homo sapiens
Database: miEAA, miRTarBase mature

microRNAs (9):
- hsa-miR-6792-3p
- hsa-miR-873-5p
- hsa-miR-665
- hsa-miR-4328
- hsa-miR-1238-3p
- hsa-miR-3124-3p
- hsa-miR-670-3p
- hsa-miR-4691-5p
- hsa-miR-6749-3p
